# HEY2 (hes related family bHLH transcription factor with YRPW motif 2)

Organism: Homo sapiens
Source: RegNetwork

Targets (13):
- ACTA2 (actin alpha 2, smooth muscle)
- ARNT (aryl hydrocarbon receptor nuclear translocator)
- GATA4 (GATA binding protein 4)
- GATA6 (GATA binding protein 6)
- HAND1 (heart and neural crest derivatives expressed 1)
- HAND2 (heart and neural crest derivatives expressed 2)
- HDAC1 (histone deacetylase 1)
- HES1 (hes family bHLH transcription factor 1)
- HEY2 (hes related family bHLH transcription factor with YRPW motif 2)
- NCOR1 (nuclear receptor corepressor 1)
- PLSCR1 (phospholipid scramblase 1)
- SIN3A (SIN3 transcription regulator family member A)
- SIRT1 (sirtuin 1)
